chemical compound accumulation: decreased (dolichol-linked oligosaccharide)
Saccharomyces cerevisiae S288C, Saccharomyces Genome Database phenotype annotations

Parent terms: is a chemical compound accumulation: decreased

Genes whose perturbation gives this phenotype (1):
- ALG7 (UDP-N-acetylglucosamine--dolichyl-phosphate N-acetylglucosaminephosphotransferase): repressible, classical genetics PMID:15794922
